Organism: Homo sapiens
Source: Enrichr library Rummagene signatures
Set type: gene sets mined from supplementary tables of open-access papers
Resource: https://rummagene.com/

Labelled up (337):
ABL2, ABLIM3, ACBD7, ACSL4, ACSM5, ADAMTS16, ADAT2, AHR, AK3, AKR1B1, AKT3, ALPK2, AMIGO2, AMOTL1, ANKRD1, ANXA1, APH1B, APOL1, APOL2, APOL6, ARL4D, ATF3, AVPI1, AZIN1, BAAT,
BAMBI, BBS7, BCHE, BCL6, BEST3, BIRC3, C5, CALCR, CAPN2, CAV1, CCDC112, CCDC149, CCDC85B, CCN1, CCN2, CD109, CD44, CD70, CD74, CD83, CDC42EP3, CDCA7, CDH17, CFH, CFI,
CHMP4C, CHST10, CHST7, CITED2, CLDN1, CMSS1, CP, CROT, CRY1, CTNNAL1, CTSS, CYB5A, CYLD, CYRIA, DAB2, DDX60, DIAPH3, DKC1, DNAJC6, DNMBP, DOP1B, DPYD, DSCC1, DSP, DTL,
DUSP10, DUSP16, DUSP6, E2F7, EEIG2, EHBP1, EIF2AK4, ELK3, ERI1, ERRFI1, ETS2, EVA1A, EXT1, F2, F3, FABP5, FABP5P3, FAM114A1, FKBP14, FKBP7, FLYWCH2, FOSL1, FRMD5, FTSJ1, FZD6,
GADD45A, GALNT7, GBP1, GBP2, GBP3, GCA, GDAP1, GEM, GEMIN5, GLI3, GLO1, GNAI1, GNG11, GNG12, GPCPD1, GPD1L, HABP4, HACE1, HERC6, HIVEP1, HMGA2, HPS3, HSPBAP1, HYCC1, IER3,
IER5, IFI44, IFI44L, IFIH1, IFIT1, IFIT1B, IFIT2, IFIT3, IFT57, IL1A, INPP5F, INSIG2, IRS1, ITGA1, ITGB6, JCAD, JUN, KCTD6, KDM5B, KIF18A, KLF5, KLF6, KLF7, KMO, LACTB,
LANCL1, LEPROT, LHFPL6, LIPH, LMCD1, LRIG3, LRP12, LYST, MAML2, MAP3K20, MBOAT1, ME3, MICAL2, MLKL, MMD, MMP7, MNDA, MOSPD1, MOXD1, MPZ, MR1, MSRB3, MT1X, MT2A, MTMR6,
MTUS1, MYADM, MYBL1, MYL12A, MYL12B, NABP1, NFE2L3, NIPAL3, NMI, NMT2, NOC3L, NOTCH2, NTN4, NUAK1, OGFRL1, OPN3, OSMR, P3H2, PALLD, PAM, PAPSS2, PARD3B, PARP14, PDE1A, PGBD1,
PGBD2, PHLDA1, PKIG, PKP2, PLAUR, PLCB4, PLEK2, PLEKHA8, PLEKHA8P1, PLK2, PLOD2, PLSCR1, PM20D2, PMAIP1, PML, POLR1F, PPM1D, PPME1, PPP2R3A, PPRC1, PRAG1, PRNP, PROS1, PRPS1, PRSS23,
PRTG, PSD3, PTDSS1, PTX3, PUS7, PYHIN1, RAB11FIP1, RAB32, RAB8B, RASEF, RBMS3, RCAN3, RFXAP, RGS2, RGS22, RHOBTB3, RIGI, RIN2, RRP12, RRP15, RRS1, RTL8A, RTL8B, RTL8C, RUNX2,
SAMD9L, SAT1, SCN9A, SDC4, SEMA3A, SEMA3C, SEMA4B, SERTAD2, SERTAD4, SH2D4A, SH3BP5L, SHISA2, SHOC1, SHROOM3, SLC19A2, SLC25A24, SLC25A37, SLFN11, SLFN13, SNAI2, SORBS1, SORBS2, SPARC, SPDL1, SPRED1,
SPX, SRI, SRPX2, STAC, STOM, STOML1, STPG1, TACC2, TANK, TBC1D2, TBCEL, TFPI2, TGFA, TGFB2, TLR3, TLR4, TM4SF1, TM4SF4, TMEM178B, TMEM65, TMSB4X, TNFRSF10A, TNFRSF10B, TNFRSF10C, TNFRSF10D,
TNFRSF21, TNFRSF9, TNFSF10, TPM1, TRAM1, TRIM6, TRIM9, TRIP10, TSEN15, TSPAN15, TTLL7, TXNDC16, UACA, UAP1, UBE2D1, UBE2J1, UPP1, VAMP5, VANGL1, VAV1, VCAM1, VCL, VEGFC, WDR35, WRN,
ZBTB38, ZC2HC1A, ZC3HAV1, ZNF136, ZNF217, ZNF286A, ZNF286B, ZNF436, ZNF488, ZNF566, ZNHIT6, ZSWIM6

Gene list: PMC6170713-NIHMS1501646-supplement-Sup Table 1.Xlsx-354 Up-Regulated genes-ABHD2
Study: PMC6170713
